Ganglioside GM1 (d18:1/25:0)
Homo sapiens, Harmonizome dataset HMDB Metabolites of Enzymes

Link: http://www.hmdb.ca/metabolites/HMDB04865
Set type: metabolite
Association: protein-metabolite associations by manual literature curation
Measurement: association by literature curation

Genes (50):
- GBA2 (glucosylceramidase beta 2)
- PIGZ (phosphatidylinositol glycan anchor biosynthesis class Z (Gwada blood group))
- B3GALT4 (beta-1,3-galactosyltransferase 4)
- NEU4 (neuraminidase 4)
- GLTPD2 (glycolipid transfer protein domain containing 2)
- PIGW (phosphatidylinositol glycan anchor biosynthesis class W)
- CD1C (CD1c molecule)
- PIGM (phosphatidylinositol glycan anchor biosynthesis class M)
- PIGV (phosphatidylinositol glycan anchor biosynthesis class V)
- CD1A (CD1a molecule)
- PIGT (phosphatidylinositol glycan anchor biosynthesis class T)
- PIGL (phosphatidylinositol glycan anchor biosynthesis class L)
- GLTP (glycolipid transfer protein)
- PLEKHA8 (pleckstrin homology domain containing A8)
- PIGK (phosphatidylinositol glycan anchor biosynthesis class K)
- ST3GAL5 (ST3 beta-galactoside alpha-2,3-sialyltransferase 5)
- GPAA1 (glycosylphosphatidylinositol anchor attachment 1)
- NEU2 (neuraminidase 2)
- PIGQ (phosphatidylinositol glycan anchor biosynthesis class Q)
- ST8SIA1 (ST8 alpha-N-acetyl-neuraminide alpha-2,8-sialyltransferase 1)
- CPTP (ceramide-1-phosphate transfer protein)
- NPC2 (NPC intracellular cholesterol transporter 2)
- LBP (lipopolysaccharide binding protein)
- GLB1 (galactosidase beta 1)
- GM2A (ganglioside GM2 activator)
- NEU1 (neuraminidase 1)
- CD1E (CD1e molecule)
- GBGT1 (globoside alpha-1,3-N-acetylgalactosaminyltransferase 1 (FORS blood group))
- LCT (lactase)
- PIGN (phosphatidylinositol glycan anchor biosynthesis class N)
- ST3GAL4 (ST3 beta-galactoside alpha-2,3-sialyltransferase 4)
- B3GNT5 (UDP-GlcNAc:betaGal beta-1,3-N-acetylglucosaminyltransferase 5)
- PIGO (phosphatidylinositol glycan anchor biosynthesis class O)
- PIGY (phosphatidylinositol glycan anchor biosynthesis class Y)
- PIGH (phosphatidylinositol glycan anchor biosynthesis class H)
- ST3GAL1 (ST3 beta-galactoside alpha-2,3-sialyltransferase 1)
- B3GALT5 (beta-1,3-galactosyltransferase 5)
- PIGG (phosphatidylinositol glycan anchor biosynthesis class G (EMM blood group))
- NEU3 (neuraminidase 3)
- PIGX (phosphatidylinositol glycan anchor biosynthesis class X)
- PLEKHA8P1 (pleckstrin homology domain containing A8 pseudogene 1)
- PIGP (phosphatidylinositol glycan anchor biosynthesis class P)
- PIGA (phosphatidylinositol glycan anchor biosynthesis class A)
- PIGS (phosphatidylinositol glycan anchor biosynthesis class S)
- CD1D (CD1d molecule)
- PIGU (phosphatidylinositol glycan anchor biosynthesis class U)
- PIGF (phosphatidylinositol glycan anchor biosynthesis class F)
- PIGB (phosphatidylinositol glycan anchor biosynthesis class B)
- CD1B (CD1b molecule)
- PIGC (phosphatidylinositol glycan anchor biosynthesis class C)
